Organism: Homo sapiens
Source: Enrichr library DSigDB
Set type: genes related to a drug: targets, kinase assay hits, perturbation signatures and literature links
Resource: http://tanlab.ucdenver.edu/DSigDB/DSigDBv1.0/

Genes (12):
- ATXN2 (ataxin 2)
- CHRM2 (cholinergic receptor muscarinic 2)
- CHRM3 (cholinergic receptor muscarinic 3)
- CHRM4 (cholinergic receptor muscarinic 4)
- CHRM5 (cholinergic receptor muscarinic 5)
- CYP1A2 (cytochrome P450 family 1 subfamily A member 2)
- CYP2D6 (cytochrome P450 family 2 subfamily D member 6 (gene/pseudogene))
- CYP3A4 (cytochrome P450 family 3 subfamily A member 4)
- DRD1 (dopamine receptor D1)
- KCNH2 (potassium voltage-gated channel subfamily H member 2)
- MAPT (microtubule associated protein tau)
- TDP1 (tyrosyl-DNA phosphodiesterase 1)

Set: Norclozapine TTD 00009718
